# UCGUGAC

Organism: Gallus gallus
Source: miEAA, miRBase Seed family mature

microRNAs (1):
- gga-miR-1703-3p
